Organism: Mus musculus
Source: miEAA, miRTarBase mature

microRNAs (1):
- mmu-miR-124-3p

microRNA set: Gpr21
